Organism: Homo sapiens
Source: miEAA, miRPathDB GO Biological process mature

microRNAs (1):
- hsa-miR-146a-5p

microRNA set: interleukin-10 production
